Organism: Rattus norvegicus
Source: Rat Genome Database disease ontology annotations
Evidence codes: ISO sequence orthology

Genes annotated directly (1):
- Itgb4 (integrin subunit beta 4): ISO from OMIM; ISO from ClinVar PMID:11251584

Disease: Junctional Epidermolysis Bullosa 5A, Intermediate
Identifier: DOID:9003431
Synonyms: intermediate junctional epidermolysis bullosa 5A; JEB5A; Junctional Epidermolysis Bullosa 5A, Generalized Intermediate; Junctional Epidermolysis Bullosa 5A, Intermediate; Junctional Epidermolysis Bullosa 5A, Non-Herlitz Type
Parent terms: is a junctional epidermolysis bullosa non-Herlitz type
